Organism: Macaca mulatta
Source: Gene Ontology annotations
Aspect: biological process
Evidence codes: IBA biological aspect of ancestor; IEA electronic annotation

Genes annotated directly (1):
- KNSTRN (kinetochore localized astrin (SPAG5) binding protein): involved in, IBA; IEA

Genes annotated directly: involved in, IEA (5):
- ECT2 (epithelial cell transforming 2)
- CDC42 (cell division cycle 42)
- RACGAP1 (Rac GTPase activating protein 1)
- SPAG5 (sperm associated antigen 5)
- NEK2 (NIMA related kinase 2)

Further genes annotated to more specific terms (9):
KAT5, RCC2, HNRNPU, SIRT2, CCNB1, BECN1, CDK1, KAT2B, AURKB

GO term: regulation of attachment of spindle microtubules to kinetochore
Any process that modulates the frequency, rate or extent of the attachment of spindle microtubules to the kinetochore.
Identifier: GO:0051988
Synonyms: regulation of kinetochore-microtubule attachment
Parent terms: is a regulation of cell cycle process
Regulates: regulates attachment of spindle microtubules to kinetochore
Child terms with annotated genes: positive regulation of attachment of spindle microtubules to kinetochore (8); regulation of attachment of mitotic spindle microtubules to kinetochore (6)
